Organism: Homo sapiens
Source: GTRD 20.06 (part 6 of 6)
Method: at least one ChIP-seq meta-cluster of the factor in the promoter, -1000 to +100 bp from the transcription start site

Bound genes, continued:
SLC43A2, SLC43A3, SLC44A1, SLC44A2, SLC44A3, SLC44A3-AS1, SLC45A2, SLC45A4, SLC45A4-AS1, SLC46A1, SLC46A2, SLC46A3, SLC47A1, SLC48A1, SLC49A3, SLC49A4, SLC4A10, SLC4A11, SLC4A1AP, SLC4A2, SLC4A3, SLC4A4, SLC4A7, SLC4A8, SLC4A8-AS1,
SLC50A1, SLC52A1, SLC52A2, SLC5A2, SLC5A3, SLC5A4-AS1, SLC5A6, SLC60A1, SLC60A2, SLC60A2-DT, SLC61A1, SLC66A1, SLC66A1LP, SLC66A2, SLC66A3, SLC67A1, SLC67A1-AS, SLC67A2, SLC68A1, SLC6A13, SLC6A15, SLC6A16, SLC6A17, SLC6A6, SLC6A8,
SLC6A9, SLC71A1, SLC71A2, SLC71A3P, SLC75A1, SLC7A1, SLC7A2, SLC7A5, SLC7A5P1, SLC7A6, SLC7A6OS, SLC7A7, SLC7A8, SLC7A9, SLC8A1, SLC8B1, SLC9A1, SLC9A2, SLC9A3-OT1, SLC9A5, SLC9A6, SLC9A7, SLC9A8, SLC9B1, SLC9B2,
SLC9D1, SLCO3A1, SLCO4A1, SLCO4C1, SLF1, SLF2, SLFN11, SLFN13, SLFN5, SLFNL1, SLIRP, SLIRP-OT1, SLIT3, SLITRK3, SLK, SLMAP, SLTM, SLU7, SLX4, SLX4IP, SLX9, SMAD1, SMAD2, SMAD3, SMAD3-AS1,
SMAD4, SMAD5, SMAD6, SMAD7, SMAGP, SMAP1, SMAP2, SMARCA1, SMARCA2, SMARCA4, SMARCA5, SMARCAD1, SMARCAD1-DT, SMARCAL1, SMARCB1, SMARCC1, SMARCC2, SMARCD1, SMARCD2, SMARCD3, SMARCE1, SMBD1P, SMC1A, SMC1B, SMC2,
SMC3, SMC4, SMC5, SMC6, SMCHD1, SMCO4, SMCR8, SMDT1, SMG1, SMG1P1, SMG1P3, SMG1P5, SMG5, SMG6, SMG7, SMG7-AS1, SMG8, SMG9, SMIM1, SMIM10, SMIM10L1, SMIM10L2B, SMIM12, SMIM13, SMIM14,
SMIM14-DT, SMIM15, SMIM19, SMIM2-AS1, SMIM20, SMIM22, SMIM26, SMIM29, SMIM30, SMIM36, SMIM43, SMIM47, SMIM7, SMKR1, SMNDC1, SMO, SMOC1, SMOX, SMPD1, SMPD2, SMPD3, SMPD4, SMPD4BP, SMS, SMTN,
SMTNL2, SMU1, SMUG1, SMURF1, SMURF2, SMYD2, SMYD3, SMYD4, SMYD5, SNAI1, SNAI2, SNAI3-AS1, SNAP23, SNAP25, SNAP25-AS1, SNAP29, SNAP47, SNAP91, SNAPC1, SNAPC2, SNAPC3, SNAPC4, SNAPC5, SNAPIN, SNCA,
SNCAIP, SNCB, SNCG, SND1, SNF8, SNHG1, SNHG10, SNHG11, SNHG12, SNHG15, SNHG16, SNHG17, SNHG19, SNHG20, SNHG21, SNHG25, SNHG28, SNHG29, SNHG3, SNHG31, SNHG32, SNHG33, SNHG4, SNHG5, SNHG7,
SNHG8, SNIP1, SNN, SNORA13, SNORA14B, SNORA16A, SNORA1B, SNORA21, SNORA24, SNORA24B, SNORA26, SNORA3C, SNORA48, SNORA50C, SNORA57, SNORA71D, SNORA71E, SNORA73, SNORA73A, SNORA78, SNORA7A, SNORC, SNORD101, SNORD104, SNORD114-31,
SNORD118, SNORD12C, SNORD13, SNORD15A, SNORD1C, SNORD2, SNORD25, SNORD26, SNORD27, SNORD34, SNORD35A, SNORD42B, SNORD43, SNORD45C, SNORD46, SNORD48, SNORD49A, SNORD54, SNORD55, SNORD58B, SNORD59A, SNORD60, SNORD84, SNORD95, SNPH,
SNRK, SNRNP200, SNRNP25, SNRNP27, SNRNP35, SNRNP40, SNRNP48, SNRNP70, SNRPA, SNRPA1, SNRPA1-DT, SNRPB, SNRPB2, SNRPC, SNRPD1, SNRPD2, SNRPD3, SNRPE, SNRPF, SNRPF-DT, SNRPG, SNRPN, SNTB2, SNU13, SNUPN,
SNURF, SNW1, SNX1, SNX10, SNX10-AS1, SNX11, SNX12, SNX13, SNX14, SNX15, SNX16, SNX17, SNX18, SNX19, SNX2, SNX21, SNX24, SNX25, SNX25P1, SNX27, SNX29, SNX3, SNX30, SNX30-DT, SNX33,
SNX4, SNX5, SNX6, SNX7, SNX8, SNX9, SOAT1, SOAT2, SOBP, SOCS1, SOCS2, SOCS2-AS1, SOCS3, SOCS3-DT, SOCS4, SOCS5, SOCS5P5, SOCS6, SOCS7, SOD1, SOD2, SOD3, SOHLH2, SON, SORBS1,
SORBS3, SORD, SORL1, SORT1, SOS1, SOS2, SOWAHB, SOWAHC, SOX12, SOX13, SOX15, SOX17, SOX18, SOX2-OT, SOX21, SOX30, SOX6, SOX7-AS1, SOX8, SOX9, SOX9-AS1, SP1, SP100, SP110, SP140L,
SP2, SP3, SP4, SP5, SP6, SP8, SP9, SPA17, SPACA5, SPACA6, SPACA9, SPAG1, SPAG16, SPAG4, SPAG5, SPAG7, SPAG8, SPAG9, SPARC, SPART, SPART-AS1, SPAST, SPATA1, SPATA13, SPATA16,
SPATA17, SPATA18, SPATA2, SPATA20, SPATA22, SPATA24, SPATA2L, SPATA33, SPATA4, SPATA41, SPATA6, SPATA6L, SPATA7, SPATC1, SPATS2, SPATS2L, SPC24, SPC25, SPCS1, SPCS2, SPCS3, SPCS3-AS1, SPDL1, SPDYC, SPECC1,
SPECC1-DT, SPECC1L, SPECC1L-ADORA2A, SPEF1, SPEF2, SPEG, SPEN, SPESP1, SPG11, SPG21, SPHK1, SPHK2, SPICE1, SPIDR, SPIN1, SPIN2B, SPIN3, SPIN4, SPINDOC, SPINK2, SPINK4, SPINT2, SPIRE1, SPIRE2, SPMAP2L,
SPMIP4, SPMIP5, SPMIP8, SPNS1, SPNS2, SPOCD1, SPOCK1, SPOCK3, SPOP, SPOPL, SPOUT1, SPP1, SPPL2A, SPPL2B, SPPL3, SPR, SPRED1, SPRED2, SPRED3, SPRING1, SPRTN, SPRY1, SPRY2, SPRY4, SPRYD3,
SPRYD4, SPRYD7, SPSB1, SPSB3, SPTAN1, SPTB, SPTBN1, SPTBN4, SPTBN5, SPTLC1, SPTLC2, SPTSSA, SPTSSB, SPTY2D1, SPX, SQLE, SQLE-DT, SQOR, SQSTM1, SRA1, SRBD1, SRC, SRCAP, SRCAP-AS1, SRCIN1,
SRD5A1, SRD5A3, SRD5A3-AS1, SREBF1, SREBF2, SREK1, SREK1IP1, SRF, SRFBP1, SRGAP1, SRGAP2, SRGAP2B, SRGAP2C, SRGAP3, SRI, SRM, SRP14, SRP14-DT, SRP19, SRP54, SRP68, SRP72, SRP9, SRPK1, SRPK2,
SRPRA, SRPRB, SRR, SRRD, SRRM1, SRRM2, SRRM2-AS1, SRRM3, SRRM5, SRRT, SRSF1, SRSF10, SRSF11, SRSF12, SRSF2, SRSF3, SRSF4, SRSF5, SRSF6, SRSF7, SRSF8, SRSF8CP, SRSF9, SRXN1, SS18,
SS18L1, SS18L2, SSB, SSBL5P, SSBP1, SSBP2, SSBP3, SSBP3P5, SSBP4, SSC4D, SSH1, SSH2, SSH3, SSNA1, SSPN, SSR1, SSR2, SSR3, SSR4, SSR4P1, SSRP1, SSTR3, SSU72, SSU72-AS1, SSUH2,
SSX2IP, ST13, ST20, ST20-MTHFS, ST3GAL1, ST3GAL2, ST3GAL3, ST3GAL4, ST3GAL5, ST3GAL6, ST6GAL1, ST6GAL2, ST6GALNAC2, ST6GALNAC3, ST6GALNAC4, ST6GALNAC6, ST7-AS1, ST7-OT4, ST7L, ST8SIA1, ST8SIA4, ST8SIA6, STAC, STAG1, STAG1-DT,
STAG2, STAG3, STAG3L1, STAG3L3, STAG3L4, STAG3L5P, STAM, STAM-DT, STAM2, STAMBP, STAMBPL1, STAP2, STARD10, STARD13, STARD3, STARD3NL, STARD4, STARD5, STARD6, STARD7, STARD8, STARD9, STAT1, STAT2, STAT3,
STAT4-AS1, STAT5A, STAT5B, STAT6, STAU1, STAU2, STC1, STC2, STEAP1, STEAP2, STEAP2-AS1, STEAP3, STIL, STIM1, STIM1-AS1, STIM2, STIM2-AS1, STIMATE, STIMATE-MUSTN1, STIP1, STK10, STK11, STK11IP, STK16, STK17A,
STK17B, STK24, STK25, STK26, STK3, STK31, STK32A, STK32B, STK32C, STK33, STK35, STK36, STK38, STK38L, STK4, STK4-DT, STK40, STKLD1, STMN1, STMN3, STMP1, STN1, STOM, STOML1, STOML2,
STON2, STOX1, STOX2, STPG1, STPG2, STPG4, STRA6, STRADA, STRADB, STRAP, STRBP, STRIP1, STRIP2, STRN, STRN3, STRN4, STT3A, STT3A-AS1, STT3B, STUB1, STUB1-DT, STX10, STX11, STX12, STX16,
STX16-NPEPL1, STX17, STX18, STX18-AS1, STX1A, STX1B, STX2, STX3, STX5, STX5-DT, STX6, STX7, STX8, STXBP1, STXBP2, STXBP3, STXBP4, STXBP5, STXBP5-AS1, STXBP5L, STXBP6, STYK1, STYX, STYXL1, STYXL2,
SUB1, SUCLA2, SUCLA2-AS1, SUCLG1, SUCLG2, SUCLG2-DT, SUCO, SUDS3, SUFU, SUGCT, SUGP1, SUGP2, SUGT1, SUGT1-DT, SUGT1P1, SUGT1P3, SUGT1P4-STRA6LP, SUGT1P4-STRA6LP-CCDC180, SULF1, SULF2, SULT1A1, SULT1A2, SULT4A1, SULT6B1, SUMF2,
SUMO1, SUMO2, SUMO3, SUN1, SUN2, SUOX, SUPT16H, SUPT20H, SUPT3H, SUPT4H1, SUPT5H, SUPT6H, SUPT7L, SUPV3L1, SURF1, SURF2, SURF4, SUSD1, SUSD3, SUSD4, SUSD5, SUSD6, SUV39H1, SUV39H2, SUZ12,
SVBP, SVIL, SVIL-AS1, SVIP, SVOP, SWAP70, SWI5, SWSAP1, SWT1, SYAP1, SYBU, SYCE1, SYCE1L, SYCE2, SYCE3, SYCN, SYCP2, SYCP2L, SYDE1, SYDE2, SYF2, SYK, SYMPK, SYN1, SYN3,
SYNC, SYNCRIP, SYNDIG1, SYNDIG1L, SYNE1, SYNE2, SYNE3, SYNE3-AS1, SYNE4, SYNGAP1, SYNGR1, SYNGR2, SYNGR3, SYNGR4, SYNJ1, SYNJ2, SYNJ2BP, SYNJ2BP-COX16, SYNM, SYNPO, SYNRG, SYP, SYPL1, SYS1, SYS1-DBNDD2,
SYT1, SYT10, SYT11, SYT12, SYT13, SYT15B, SYT16, SYT17, SYT3, SYT5, SYT7, SYT9, SYTL1, SYTL2, SYTL4, SYVN1, SZRD1, SZT2, TAB1, TAB2, TAB3, TAC1, TACC1, TACC2, TACC3,
TACO1, TACR1, TACR2, TADA1, TADA2A, TADA2B, TADA3, TAF1, TAF10, TAF11, TAF12, TAF13, TAF15, TAF1A, TAF1A-AS1, TAF1B, TAF1C, TAF1D, TAF2, TAF3, TAF4, TAF4B, TAF5, TAF5L, TAF6,
TAF6L, TAF7, TAF8, TAF9, TAF9B, TAFA2, TAFA4, TAFA5, TAFAZZIN, TAGLN, TAGLN2, TAGLN3, TAL1, TALDO1, TAMALIN, TAMM41, TANC1, TANGO2, TANGO6, TANK, TAOK1, TAOK2, TAOK3, TAP1, TAP2,
TAPBP, TAPBPL, TAPT1, TAPT1-AS1, TARBP1, TARBP2, TARDBP, TARS1, TARS2, TARS3, TAS1R1, TASOR, TASOR2, TASP1, TAT-AS1, TATDN1, TATDN2, TATDN3, TAX1BP1, TAX1BP1-AS1, TAX1BP3, TBC1D1, TBC1D10A, TBC1D10B, TBC1D12,
TBC1D13, TBC1D14, TBC1D15, TBC1D16, TBC1D17, TBC1D19, TBC1D2, TBC1D20, TBC1D22A, TBC1D22B, TBC1D23, TBC1D24, TBC1D25, TBC1D2B, TBC1D30, TBC1D31, TBC1D32, TBC1D4, TBC1D5, TBC1D8, TBC1D8-AS1, TBC1D9, TBC1D9B, TBCA, TBCB,
TBCC, TBCCD1, TBCD, TBCEL, TBCK, TBK1, TBKBP1, TBL1X, TBL1XR1, TBL2, TBL3, TBP, TBPL1, TBPL2, TBX1, TBX18, TBX2, TBX20, TBX21, TBX3, TBX4, TBX6, TBXAS1, TC2N, TCAF1,
TCAIM, TCAM1P, TCAP, TCEA1, TCEA2, TCEAL3, TCEAL4, TCEAL8, TCEAL9, TCEANC, TCEANC2, TCERG1, TCF12, TCF19, TCF20, TCF24, TCF25, TCF3, TCF4, TCF7, TCF7L1, TCF7L2, TCFL5, TCHP, TCIM,
TCIRG1, TCL1A, TCN2, TCOF1, TCP1, TCP11L1, TCP11L2, TCTA, TCTN1, TCTN2, TCTN3, TDG, TDH, TDH-AS1, TDP1, TDP2, TDRD1, TDRD12, TDRD15, TDRD3, TDRD5, TDRD7, TDRKH, TDRKH-AS1, TDRP,
TEAD1, TEAD2, TEAD3, TEAD4, TEC, TECPR1, TECPR2, TECR, TEDC1, TEDC2, TEDC2-AS1, TEF, TEFM, TEKT3, TELO2, Telomerase-vert, TEN1, TEN1-CDK3, TENM3, TENT2, TENT4A, TENT4B, TENT5A, TENT5C-DT, TENT5D,
TEP1, TEPSIN, TERC, TERF1, TERF2, TERT, TES, TESC, TESK1, TESK2, TESMIN, TET1, TET2, TET3, TEX10, TEX101, TEX12, TEX14, TEX14BP, TEX19, TEX2, TEX22, TEX261, TEX264, TEX30,
TEX38, TEX52, TEX55, TEX9, TFAM, TFAP2A, TFAP2C, TFAP2E, TFAP4, TFB1M, TFB2M, TFCP2, TFCP2L1, TFDP1, TFDP2, TFE3, TFEB, TFG, TFIP11, TFIP11-DT, TFPI2, TFPT, TFR2, TFRC, TGDS,
TGFA, TGFB1, TGFB1I1, TGFB2, TGFB3, TGFBI, TGFBR1, TGFBR2, TGFBR3, TGFBR3L, TGFBRAP1, TGIF1, TGIF2, TGM2, TGOLN2, TGS1, THADA, THAP1, THAP10, THAP12, THAP12P3, THAP2, THAP3, THAP4, THAP5,
THAP6, THAP7, THAP7-AS1, THAP8, THAP9, THAP9-AS1, THBD, THBS1, THBS2, THBS3, THBS3-AS1, THBS4, THBS4-AS1, THEM4, THEM6, THEMIS2, THNSL1, THOC1, THOC2, THOC3, THOC5, THOC6, THOC7, THOP1, THRA,
THRAP3, THRB, THSD1, THSD4, THSD7A, THTPA, THUMPD1, THUMPD2, THUMPD3, THUMPD3-AS1, THYN1, TIA1, TIAL1, TIAM1, TIAM1-AS1, TIAM2, TICAM1, TICAM2, TICRR, TIFA, TIGAR, TIGD1, TIGD2, TIGD3, TIGD4,
TIGD5, TIGD6, TIGD7, TIGIT, TIMCC, TIMELESS, TIMM10, TIMM10B, TIMM13, TIMM17A, TIMM17B, TIMM21, TIMM22, TIMM23, TIMM23B, TIMM29, TIMM44, TIMM50, TIMM8A, TIMM8B, TIMM9, TIMMDC1, TIMP1, TIMP2, TIMP3,
TINAGL1, TINCR, TINF2, TIPARP, TIPE1, TIPE3, TIPIN, TIPRL, TIRAP, TJAP1, TJP1, TJP3, TK1, TK2, TKFC, TKT, TLCD1, TLCD2, TLCD3A, TLCD3B, TLCD4, TLCD4-RWDD3, TLCD5, TLDC2, TLE1,
TLE1-DT, TLE2, TLE3, TLE4, TLE5, TLK1, TLK2, TLL1, TLL2, TLN1, TLN2, TLNRD1, TLR5, TLX2, TM2D1, TM2D2, TM2D3, TM4SF1, TM4SF18-AS1, TM4SF19, TM4SF19-AS1, TM6SF1, TM6SF2, TM7SF2, TM7SF3,
TM9SF1, TM9SF2, TM9SF3, TM9SF4, TMA16, TMA7, TMBIM1, TMBIM4, TMBIM6, TMC4, TMC5, TMC6, TMC7, TMC8, TMCC1, TMCC1-DT, TMCC2, TMCC3, TMCO1, TMCO4, TMCO6, TMED1, TMED10, TMED2, TMED3,
TMED4, TMED5, TMED7, TMED7-TICAM2, TMED8, TMED9, TMEFF2, TMEM101, TMEM105, TMEM106A, TMEM106B, TMEM106C, TMEM107, TMEM108, TMEM109, TMEM109-DT, TMEM11, TMEM11-DT, TMEM116, TMEM117, TMEM120A, TMEM120B, TMEM121, TMEM123, TMEM123-DT,
TMEM126A, TMEM126B, TMEM127, TMEM128, TMEM129, TMEM131, TMEM131L, TMEM132A, TMEM132B, TMEM134, TMEM135, TMEM138, TMEM141, TMEM143, TMEM144, TMEM145, TMEM147, TMEM147-AS1, TMEM14A, TMEM14B, TMEM14B-DT, TMEM14C, TMEM150A, TMEM150C, TMEM151A,
TMEM154, TMEM158, TMEM160, TMEM161A, TMEM161B, TMEM161B-DT, TMEM164, TMEM165, TMEM167A, TMEM167B, TMEM167B-DT, TMEM168, TMEM169, TMEM17, TMEM170A, TMEM170B, TMEM171, TMEM175, TMEM177, TMEM179, TMEM179B, TMEM18, TMEM18-DT, TMEM182, TMEM183A,
TMEM184A, TMEM184B, TMEM184C, TMEM185A, TMEM185B, TMEM186, TMEM187, TMEM191A, TMEM191B, TMEM192, TMEM198, TMEM198B, TMEM200A, TMEM200B, TMEM201, TMEM203, TMEM205, TMEM208, TMEM209, TMEM214, TMEM215, TMEM216, TMEM217, TMEM218, TMEM219,
TMEM220, TMEM220-AS1, TMEM221, TMEM222, TMEM223, TMEM225B, TMEM229A, TMEM230, TMEM231, TMEM232, TMEM234, TMEM237, TMEM242, TMEM243, TMEM245, TMEM248, TMEM250, TMEM253, TMEM254, TMEM255B, TMEM256, TMEM258, TMEM259, TMEM260, TMEM263,
TMEM263-DT, TMEM265, TMEM266, TMEM267, TMEM268, TMEM30A-DT, TMEM33, TMEM35B, TMEM37, TMEM38A, TMEM38B, TMEM39A, TMEM39B, TMEM41A, TMEM41B, TMEM42, TMEM43, TMEM44, TMEM45A, TMEM47, TMEM50A, TMEM50B, TMEM51, TMEM51-AS1, TMEM52,
TMEM52B, TMEM53, TMEM54, TMEM59, TMEM59L, TMEM60, TMEM61, TMEM62, TMEM63A, TMEM63B, TMEM63C, TMEM64, TMEM65, TMEM67, TMEM68, TMEM69, TMEM70, TMEM72, TMEM74, TMEM79, TMEM80, TMEM82, TMEM86A, TMEM87A, TMEM87B,
TMEM88, TMEM8B, TMEM9, TMEM91, TMEM92, TMEM94, TMEM95, TMEM97, TMEM98, TMEM9B, TMF1, TMLHE, TMOD3, TMOD4, TMPO, TMPO-AS1, TMPOP2, TMPPE, TMSB10, TMSB4X, TMT1B, TMTC2, TMTC3, TMTC4, TMUB1,
TMUB2, TMX1, TMX2, TMX2-CTNND1, TMX3, TMX4, TNC, TNFAIP1, TNFAIP2, TNFAIP3, TNFAIP8, TNFRSF10A, TNFRSF10A-DT, TNFRSF10B, TNFRSF10B-AS1, TNFRSF10C, TNFRSF10D, TNFRSF11A, TNFRSF11B, TNFRSF12A, TNFRSF13C, TNFRSF1A, TNFRSF1B, TNFRSF21, TNFSF13,
TNFSF9, TNIK, TNIP1, TNIP2, TNK1, TNK2, TNKS, TNKS2, TNKS2-DT, TNNC2, TNNT1, TNNT2, TNPO1, TNPO2, TNPO3, TNRC18, TNRC6A, TNRC6B, TNRC6C, TNS1, TNS2, TNS2-AS1, TNS3, TNS4, TNXB,
TOB1, TOB1-AS1, TOB2, TOE1, TOGARAM1, TOGARAM2, TOLLIP, TOLLIP-DT, TOM1, TOM1L1, TOM1L2, TOMM20L, TOMM20P2, TOMM22, TOMM40, TOMM40L, TOMM5, TOMM6, TOMM7, TOMM70, TONSL, TOP1, TOP1MT, TOP2A, TOP2B,
TOP3A, TOP3B, TOP6BL, TOPBP1, TOR1A, TOR1AIP1, TOR1AIP2, TOR1B, TOR2A, TOR3A, TOR4A, TOX, TOX-DT, TOX2, TOX3, TOX4, TP53, TP53BP1, TP53BP2, TP53I11, TP53I13, TP53I3, TP53INP1, TP53INP2, TP53RK,
TP53TG1, TPBG, TPBGL, TPCN1, TPCN2, TPD52, TPD52L1, TPD52L2, TPGS1, TPGS2, TPI1, TPI1P2, TPK1, TPM1, TPM2, TPM3, TPM3P9, TPM4, TPMT, TPO, TPP1, TPP2, TPPP, TPR, TPRA1,
TPRG1L, TPRKB, TPRN, TPST1, TPST2, TPT1, TPTE2P7, TPTEP1, TPX2, TRA2A, TRA2B, TRABD, TRABD-AS1, TRADD, TRAF1, TRAF2, TRAF3, TRAF3IP2-AS1, TRAF4, TRAF6, TRAF7, TRAFD1, TRAIP, TRAK1, TRAK2,
TRAM1, TRAM1L1, TRAM2, TRAM2-AS1, TRANK1, TRAP1, TRAPPC1, TRAPPC10, TRAPPC11, TRAPPC12, TRAPPC13, TRAPPC14, TRAPPC2, TRAPPC2L, TRAPPC3, TRAPPC4, TRAPPC5, TRAPPC6A, TRAPPC6B, TRAPPC8, TRAPPC9, TRBJ2-2, TRBJ2-2P, TRBJ2-3, TRBJ2-4,
TRBJ2-5, TRBJ2-6, TRBJ2-7, TRCG1P, TRCR1, TRDMT1, TRERF1, TREX1, TREX2, TRG-AS1, TRGV1, TRGV2, TRGV7, TRIAP1, TRIB1, TRIB2, TRIB3, TRIM11, TRIM13, TRIM14, TRIM16, TRIM16L, TRIM17, TRIM23, TRIM24,
TRIM25, TRIM26, TRIM27, TRIM28, TRIM29, TRIM3, TRIM32, TRIM33, TRIM35, TRIM36, TRIM37, TRIM39, TRIM4, TRIM41, TRIM44, TRIM45, TRIM46, TRIM47, TRIM5, TRIM52, TRIM56, TRIM59, TRIM59-IFT80, TRIM6, TRIM6-TRIM34,
TRIM62, TRIM65, TRIM67, TRIM68, TRIM69, TRIM7, TRIM8, TRIM9, TRIML2, TRIO, TRIOBP, TRIP10, TRIP11, TRIP12, TRIP13, TRIP4, TRIP6, TRIQK, TRIR, TRIT1, TRMO, TRMT1, TRMT10A, TRMT10B, TRMT10C,
TRMT11, TRMT112, TRMT13, TRMT1L, TRMT2A, TRMT44, TRMT5, TRMT6, TRMT61A, TRMT61B, TRMT9B, TRMU, TRNAU1AP, TRNP1, TRNT1, TROAP, TRPC1, TRPC4AP, TRPC6, TRPM1, TRPM2, TRPM3, TRPM4, TRPM6, TRPM7,
TRPS1, TRPT1, TRPV3, TRRAP, TRUB1, TRUB2, TSACC, TSC1, TSC2, TSC22D1, TSC22D1-AS1, TSC22D2, TSC22D3, TSC22D4, TSEN15, TSEN2, TSEN34, TSEN54, TSFM, TSG101, TSGA10, TSHR, TSHZ2, TSKU, TSKU-AS1,
TSLIG1, TSLIG2, TSLIG3B, TSLP, TSN, TSNARE1, TSNAX, TSNAX-DISC1, TSNAX-DT, TSNAXIP1, TSPAN10, TSPAN11, TSPAN12, TSPAN14, TSPAN15, TSPAN17, TSPAN18, TSPAN19, TSPAN2, TSPAN3, TSPAN31, TSPAN33, TSPAN4, TSPAN6, TSPAN7,
TSPAN9, TSPEAR-AS1, TSPO, TSPOAP1, TSPOAP1-AS1, TSPYL1, TSPYL2, TSPYL4, TSPYL5, TSR1, TSR2, TSR3, TSSC4, TSSK3, TSSK6, TST, TSTD2, TSTD3, TTBK1, TTBK2, TTC1, TTC12, TTC12-DT, TTC13, TTC14,
TTC14-DT, TTC16, TTC17, TTC19, TTC21A, TTC21B, TTC23, TTC23L-AS1, TTC27, TTC28, TTC28-AS1, TTC29, TTC3, TTC32, TTC33, TTC38, TTC39A, TTC39B, TTC39C, TTC39C-AS1, TTC4, TTC41P, TTC5, TTC6, TTC7A,
TTC7B, TTC8, TTC9, TTC9-DT, TTC9B, TTC9C, TTF1, TTF2, TTI1, TTI2, TTK, TTL, TTLL1, TTLL12, TTLL13, TTLL3, TTLL4, TTLL5, TTLL6, TTLL7, TTLL9, TTPA, TTPAL, TTTY14, TTTY15,
TTYH1, TTYH2, TTYH3, TUB, TUBA1A, TUBA1B, TUBA1C, TUBA4A, TUBA4B, TUBB, TUBB2A, TUBB2B, TUBB3, TUBB4A, TUBB4B, TUBB6, TUBB8, TUBB8P5, TUBB8P6, TUBB8P7, TUBD1, TUBE1, TUBG1, TUBG2, TUBGCP2,
TUBGCP3, TUBGCP4, TUBGCP5, TUBGCP6, TUFM, TUFT1, TULP3, TULP4, TUSC2, TUSC3, TUT1, TUT4, TUT7, TVP23B, TVP23C, TVP23C-CDRT4, TWF1, TWF2, TWF2-DT, TWIST1, TWIST2, TWNK, TWSG1, TWSG1-DT, TXLNA,
TXLNG, TXLNGY, TXN, TXN2, TXNDC11, TXNDC12, TXNDC15, TXNDC16, TXNDC17, TXNDC5, TXNDC9, TXNIP, TXNL1, TXNL4A, TXNL4B, TXNRD1, TXNRD2, TXNRD3, TYK2, TYMP, TYMS, TYMSP2, TYRO3, TYSND1, TYW1,
TYW1B, TYW2, TYW3, TYW5, TZMP1, U2AF1L4, U2AF2, U2SURP, U2SURP-AS1, U47924.2, UACA, UAP1, UAP1L1, UBA1, UBA2, UBA3, UBA5, UBA52, UBA6, UBA6-DT, UBAC1, UBAC2, UBAC2-AS1, UBALD1, UBALD2,
UBAP1, UBAP2, UBAP2L, UBASH3B, UBB, UBC, UBE2A, UBE2B, UBE2C, UBE2D1, UBE2D2, UBE2D3, UBE2D4, UBE2E1, UBE2E2, UBE2E2-DT, UBE2E3, UBE2F, UBE2F-SCLY, UBE2G1, UBE2G2, UBE2H, UBE2I, UBE2J1, UBE2J2,
UBE2K, UBE2L3, UBE2L5, UBE2L6, UBE2M, UBE2N, UBE2O, UBE2Q1, UBE2Q2, UBE2Q2P1, UBE2Q2P11, UBE2Q2P13, UBE2Q2P2, UBE2R2, UBE2R2-AS1, UBE2S, UBE2T, UBE2V1, UBE2V2, UBE2W, UBE2Z, UBE3A, UBE3B, UBE3C, UBE3D,
UBE4A, UBE4B, UBFD1, UBIAD1, UBL3, UBL4A, UBL5, UBL7, UBL7-DT, UBLCP1, UBN1, UBOX5, UBP1, UBQLN1, UBQLN1-AS1, UBQLN2, UBQLN4, UBR1, UBR2, UBR3, UBR4, UBR5, UBR7, UBTD1, UBTD2,
UBTF, UBXN1, UBXN11, UBXN2A, UBXN2B, UBXN4, UBXN7, UBXN8, UCHL1, UCHL1-DT, UCHL3, UCHL5, UCK1, UCK2, UCKL1, UCP2, UEVLD, UFC1, UFD1, UFD1-AS1, UFL1, UFM1, UFSP1, UFSP2, UGCG,
UGDH, UGDH-AS1, UGGT1, UGGT2, UGP2, UGT1A4, UGT1A5, UGT1A7, UGT1A9, UGT8, UHMK1, UHRF1, UHRF2, UIMC1, ULBP1, ULBP2, ULBP3, ULK1, ULK2, ULK3, ULK4, UMAD1, UMPS, UNC119, UNC119B,
UNC13A, UNC13B, UNC13D, UNC45A, UNC50, UNC5A, UNC5B, UNC5D, UNC79, UNC80, UNC93B1, UNG, UNK, UNKL, UNKL-AS1, UPF1, UPF2, UPF3A, UPF3B, UPK1A, UPK1B, UPK3B, UPP1, UPP2, UPRT,
UQCC1, UQCC2, UQCC3, UQCC4, UQCC5, UQCC6, UQCR10, UQCR11, UQCRB, UQCRB-AS1, UQCRC1, UQCRC2, UQCRFS1-DT, UQCRH, UQCRQ, URB1, URB2, URGCP, URGCP-MRPS24, URI1, URM1, UROD, UROS, USB1, USE1,
USF1, USF2, USF3, USH1C, USH1G, USHBP1, USO1, USP1, USP10, USP11, USP12, USP13, USP14, USP15, USP16, USP18, USP19, USP2, USP2-AS1, USP20, USP21, USP22, USP24, USP25, USP27X,
USP27X-DT, USP28, USP3, USP3-AS1, USP30, USP31, USP32, USP33, USP34, USP34-DT, USP35, USP36, USP37, USP38, USP38-DT, USP39, USP4, USP40, USP42, USP43, USP44, USP45, USP46, USP46-DT, USP47,
USP48, USP49, USP5, USP51, USP53, USP54, USP6, USP6NL, USP6NL-AS1, USP7, USP7P1, USP8, USP9X, USPL1, UST, UTP11, UTP14A, UTP15, UTP18, UTP20, UTP23, UTP25, UTP3, UTP4, UTP6,
UTRN, UTS2B, UTY, UVRAG, UVSSA, UXS1, UXT, UXT-AS1, VAC14, VAMP1, VAMP2, VAMP3, VAMP4, VAMP7, VAMP8, VANGL1, VANGL2, VAPA, VAPB, VARS1, VARS2, VASH1, VASH2, VASN, VASP,
VAT1, VAT1L, Vault-3, VAV1, VAV2, VAX1, VAX2, VBP1, VCAN, VCF1, VCF2, VCL, VCP, VCPIP1, VCPKMT, VDAC1, VDAC1P13, VDAC2, VDAC3, VDR, VEGFA, VEGFB, VEGFC, VEPH1, VESTAR,
VEZF1, VEZT, VGF, VGLL2, VGLL3, VGLL4, VHL, VILL, VIM, VIM-AS1, VIPAS39, VIPR1, VIRMA, VIRMA-DT, VKORC1, VKORC1L1, VLDLR, VLDLR-AS1, VMA12, VMA21, VMA22, VMAC, VMO1, VMP1, VOPP1,
VPS11, VPS13A, VPS13B, VPS13B-DT, VPS13C, VPS13D, VPS16, VPS18, VPS25, VPS26A, VPS26B, VPS26C, VPS28, VPS29, VPS33A, VPS33B, VPS33B-DT, VPS35, VPS35L, VPS36, VPS37A, VPS37B, VPS37C, VPS37D, VPS39,
VPS41, VPS45, VPS4A, VPS4B, VPS50, VPS51, VPS52, VPS53, VPS54, VPS72, VPS8, VPS9D1, VPS9D1-AS1, VRK1, VRK2, VRK3, VRTN, VSIG10, VSIG10L, VSIG2, VSIR, VSNL1, VSTM2A, VSTM2L, VSTM4,
VTA1, VTCN1, VTI1A, VTI1B, VTN, VTRNA1-2, VTRNA1-3, VTRNA2-1, VWA1, VWA3B, VWA5B2, VWA7, VWA8, VWA8-AS1, VWCE, VWDE, WAC, WAPL, WAPL-DT, WARS1, WARS2, WARS2-AS1, WAS, WASF1, WASF2,
WASF3, WASH3P, WASHC2A, WASHC2C, WASHC2FP, WASHC3, WASHC4, WASHC5, WASL, WASL-DT, WBP1, WBP11, WBP2, WBP2NL, WBP4, WDCP, WDFY1, WDFY2, WDFY3, WDFY3-AS2, WDHD1, WDPCP, WDR1, WDR11, WDR11-DT,
WDR12, WDR13, WDR17, WDR18, WDR19, WDR20, WDR24, WDR25, WDR26, WDR27, WDR3, WDR31, WDR33, WDR35, WDR35-DT, WDR36, WDR37, WDR38, WDR4, WDR41, WDR43, WDR44, WDR45, WDR45B, WDR46,
WDR47, WDR48, WDR5, WDR53, WDR54, WDR55, WDR59, WDR5B, WDR5B-DT, WDR6, WDR62, WDR7, WDR70, WDR70P1, WDR73, WDR74, WDR75, WDR76, WDR77, WDR81, WDR82, WDR83, WDR83OS, WDR87, WDR87BP,
WDR89, WDR90, WDR91, WDR93, WDR97, WDSUB1, WDTC1, WEE1, WEE2-AS1, WFDC3, WFS1, WHAMM, WHR1, WHRN, WHSC1L2P, WIPF1, WIPF2, WIPF3, WIPI1, WIPI2, WIZ, WLS, WNK1, WNK2, WNK3,
WNK4, WNT10A, WNT10B, WNT11, WNT2, WNT2B, WNT3, WNT4, WNT5A, WNT5B, WNT7B, WNT9A, WNT9B, WRAP53, WRAP73, WRN, WRNIP1, WSB1, WSB2, WSCD1, WSCD2, WT1, WT1-AS, WTAP, WTAPP1,
WTIP, WWC1, WWC2, WWC2-AS2, WWC3, WWOX, WWP1, WWP2, WWTR1, WWTR1-AS1, XAB2, XBP1, XIAP, XK, XKR4-AS1, XKR5, XKR9, XKRX, XNDC1N, XPA, XPC, XPNPEP1, XPNPEP3, XPO1, XPO4,
XPO5, XPO6, XPO7, XPOT, XPOTP1, XPR1, XRCC1, XRCC2, XRCC3, XRCC4, XRCC5, XRCC6, XRN1, XRN2, XRRA1, XTBD1, XXYLT1, XYLB, XYLT2, YAE1, YAE1-DT, YAF2, YAP1, YAP1-DT, YAP1P1,
YARS1, YARS2, YBEY, YBX1, YBX1P7, YBX2, YBX3, YDJC, YEATS2, YEATS4, YES1, YIF1A, YIF1B, YIPF1, YIPF2, YIPF3, YIPF4, YIPF5, YIPF6, YIPF7, YJU2B, YKT6, YLPM1, YME1L1, YOD1,
YPEL1, YPEL2, YPEL3, YPEL3-DT, YPEL4, YPEL5, YRDC, YTHDC1, YTHDC2, YTHDF1, YTHDF2, YTHDF3, YWHAB, YWHAE, YWHAG, YWHAH, YWHAQ, YWHAZ, YY1, YY1AP1, YY2, Y_RNA, Z82185.1, Z82244.2, Z93241.1,
Z93930.2, Z94721.1, Z95114.4, Z98752.4, Z99572.1, Z99774.1, Z99943.1, ZACN, ZAR1L, ZBED1, ZBED11, ZBED3-AS1, ZBED4, ZBED5, ZBED5-AS1, ZBED6, ZBED8, ZBED8L, ZBP1, ZBTB1, ZBTB10, ZBTB11, ZBTB11-AS1, ZBTB12, ZBTB14,
ZBTB17, ZBTB18, ZBTB2, ZBTB20, ZBTB21, ZBTB22, ZBTB24, ZBTB25, ZBTB26, ZBTB3, ZBTB32, ZBTB33, ZBTB34, ZBTB35, ZBTB37, ZBTB38, ZBTB39, ZBTB4, ZBTB40, ZBTB41, ZBTB42, ZBTB43, ZBTB44, ZBTB44-DT, ZBTB45,
ZBTB46, ZBTB47, ZBTB48, ZBTB49, ZBTB5, ZBTB6, ZBTB7A, ZBTB7B, ZBTB8A, ZBTB9, ZC2HC1A, ZC2HC1C, ZC3H10, ZC3H11A, ZC3H12A, ZC3H12C, ZC3H13, ZC3H14, ZC3H15, ZC3H18, ZC3H3, ZC3H4, ZC3H6, ZC3H7A, ZC3H7B,
ZC3H8, ZC3HAV1, ZC3HAV1L, ZC3HC1, ZC4H2, ZCCHC10, ZCCHC12, ZCCHC14, ZCCHC17, ZCCHC18, ZCCHC2, ZCCHC24, ZCCHC4, ZCCHC7, ZCCHC8, ZCCHC9, ZCRB1, ZCWPW1, ZCWPW2, ZDHHC1, ZDHHC12, ZDHHC13, ZDHHC14, ZDHHC16, ZDHHC17,
ZDHHC18, ZDHHC2, ZDHHC20, ZDHHC21, ZDHHC23, ZDHHC24, ZDHHC3, ZDHHC4, ZDHHC5, ZDHHC6, ZDHHC7, ZDHHC8BP, ZDHHC9, ZEB1, ZEB1-AS1, ZEB2, ZEB2-AS1, ZER1, ZFAND1, ZFAND2A, ZFAND2A-DT, ZFAND2B, ZFAND3, ZFAND3-DT, ZFAND4,
ZFAND5, ZFAND6, ZFAS1, ZFAT, ZFC3H1, ZFHX2, ZFHX3, ZFHX3-AS1, ZFHX4, ZFP1, ZFP14, ZFP2, ZFP3, ZFP3-DT, ZFP30, ZFP36, ZFP36L1, ZFP36L2, ZFP37, ZFP41, ZFP62, ZFP64, ZFP69B, ZFP82, ZFP90,
ZFP91P1, ZFPL1, ZFR, ZFR2, ZFTA, ZFTRAF1, ZFX, ZFX-AS1, ZFY, ZFYVE1, ZFYVE16, ZFYVE19, ZFYVE21, ZFYVE26, ZFYVE27, ZFYVE28, ZFYVE9, ZGPAT, ZGRF1, ZHX1, ZHX1-C8orf76, ZHX2, ZHX3, ZIC1, ZIC2,
ZIC4, ZIC5, ZKSCAN1, ZKSCAN2, ZKSCAN2-DT, ZKSCAN3, ZKSCAN4, ZKSCAN5, ZKSCAN8, ZMAT1, ZMAT2, ZMAT3, ZMAT4, ZMAT5, ZMIZ1, ZMIZ1-AS1, ZMIZ2, ZMPSTE24, ZMYM1, ZMYM2, ZMYM3, ZMYM4, ZMYM5, ZMYM6, ZMYND10,
ZMYND11, ZMYND12, ZMYND15, ZMYND19, ZMYND8, ZNF10, ZNF101, ZNF106, ZNF107, ZNF112, ZNF114, ZNF12, ZNF121, ZNF133, ZNF134, ZNF136, ZNF138, ZNF14, ZNF140, ZNF141, ZNF142, ZNF143, ZNF143-AS1, ZNF146, ZNF148,
ZNF16, ZNF160, ZNF165, ZNF169, ZNF17, ZNF174, ZNF175, ZNF18, ZNF180, ZNF181, ZNF182, ZNF184, ZNF185, ZNF189, ZNF19, ZNF195, ZNF2, ZNF200, ZNF202, ZNF205, ZNF207, ZNF211, ZNF212, ZNF213, ZNF213-AS1,
ZNF214, ZNF215, ZNF217, ZNF219, ZNF22-AS1, ZNF221, ZNF222, ZNF224, ZNF225-AS1, ZNF227, ZNF23, ZNF230-DT, ZNF232, ZNF232-AS1, ZNF233, ZNF234, ZNF235, ZNF236, ZNF236-DT, ZNF239, ZNF24, ZNF248, ZNF25, ZNF25-DT, ZNF250,
ZNF251, ZNF252P, ZNF252P-AS1, ZNF254, ZNF256, ZNF26, ZNF260, ZNF263, ZNF264, ZNF266, ZNF267, ZNF268, ZNF271P, ZNF273, ZNF274, ZNF276, ZNF277, ZNF280A, ZNF280B, ZNF280C, ZNF280D, ZNF281, ZNF282, ZNF283, ZNF285,
ZNF286A, ZNF286B, ZNF287, ZNF292, ZNF3, ZNF30, ZNF300, ZNF302, ZNF311, ZNF316, ZNF317, ZNF318, ZNF319, ZNF32, ZNF320, ZNF322, ZNF324, ZNF324B, ZNF326, ZNF329, ZNF331, ZNF333, ZNF335, ZNF337-AS1, ZNF33A,
ZNF33B, ZNF34, ZNF341, ZNF341-AS1, ZNF343, ZNF346, ZNF35, ZNF354A, ZNF354B, ZNF354C, ZNF358, ZNF362, ZNF365, ZNF367, ZNF37A, ZNF37BP, ZNF382, ZNF383, ZNF384, ZNF385A, ZNF385C, ZNF391, ZNF394, ZNF395, ZNF396,
ZNF397, ZNF398, ZNF407, ZNF407-AS1, ZNF408, ZNF41, ZNF410, ZNF414, ZNF416, ZNF417, ZNF418, ZNF419, ZNF420, ZNF425, ZNF426, ZNF426-DT, ZNF428, ZNF43, ZNF430, ZNF431, ZNF432, ZNF436, ZNF436-AS1, ZNF438, ZNF443,
ZNF444, ZNF445, ZNF446, ZNF449, ZNF45, ZNF451, ZNF460, ZNF460-AS1, ZNF461, ZNF462, ZNF467, ZNF470, ZNF470-DT, ZNF473, ZNF473-AS1, ZNF473CR, ZNF48, ZNF480, ZNF483, ZNF484, ZNF485, ZNF487, ZNF488, ZNF490, ZNF496,
ZNF497, ZNF500, ZNF502, ZNF503, ZNF503-AS2, ZNF507, ZNF510, ZNF511, ZNF511-PRAP1, ZNF512, ZNF512B, ZNF513, ZNF514, ZNF516, ZNF516-AS1, ZNF516-DT, ZNF517, ZNF518A, ZNF518B, ZNF519, ZNF521, ZNF524, ZNF525, ZNF526, ZNF527,
ZNF528, ZNF528-AS1, ZNF529, ZNF529-AS1, ZNF530, ZNF532, ZNF536, ZNF540, ZNF543, ZNF544, ZNF546, ZNF548, ZNF549, ZNF550, ZNF551, ZNF552, ZNF554, ZNF555, ZNF557, ZNF558, ZNF559, ZNF559-ZNF177, ZNF561, ZNF561-AS1, ZNF562,
ZNF564, ZNF565, ZNF566, ZNF566-AS1, ZNF567, ZNF568, ZNF569, ZNF56P, ZNF57, ZNF570, ZNF571, ZNF571-AS1, ZNF572, ZNF573, ZNF574, ZNF575, ZNF576, ZNF579, ZNF580, ZNF581, ZNF582, ZNF582-DT, ZNF583, ZNF584, ZNF585B,
ZNF586, ZNF587, ZNF587B, ZNF589, ZNF592, ZNF593, ZNF594, ZNF594-DT, ZNF595, ZNF596, ZNF597, ZNF598, ZNF599, ZNF605, ZNF606, ZNF606-AS1, ZNF607, ZNF609, ZNF611, ZNF613, ZNF614, ZNF615, ZNF616, ZNF618, ZNF619,
ZNF620, ZNF621, ZNF622, ZNF623, ZNF624, ZNF627, ZNF628, ZNF638, ZNF639, ZNF641, ZNF644, ZNF646, ZNF649, ZNF652, ZNF652-AS1, ZNF653, ZNF654, ZNF655, ZNF658, ZNF664, ZNF667, ZNF667-AS1, ZNF668, ZNF669, ZNF670,
ZNF670-ZNF695, ZNF672, ZNF674, ZNF674-AS1, ZNF675, ZNF677, ZNF678, ZNF680, ZNF684, ZNF687, ZNF687-AS1, ZNF688, ZNF689, ZNF691, ZNF691-DT, ZNF692, ZNF692-DT, ZNF695, ZNF696, ZNF697, ZNF699, ZNF7, ZNF70, ZNF702P, ZNF703,
ZNF704, ZNF706, ZNF708, ZNF71, ZNF710, ZNF711, ZNF713, ZNF714, ZNF717, ZNF718, ZNF721, ZNF724, ZNF726, ZNF74, ZNF740, ZNF746, ZNF747, ZNF747-DT, ZNF749, ZNF75A, ZNF75D, ZNF76, ZNF761, ZNF764, ZNF765,
ZNF766, ZNF767P, ZNF768, ZNF77, ZNF770, ZNF771, ZNF773, ZNF774, ZNF775, ZNF776, ZNF778, ZNF778-DT, ZNF780A, ZNF780B, ZNF781, ZNF782, ZNF783, ZNF784, ZNF785, ZNF786, ZNF787, ZNF789, ZNF79, ZNF790, ZNF790-AS1,
ZNF791, ZNF792, ZNF799, ZNF8, ZNF8-DT, ZNF8-ERVK3-1, ZNF800, ZNF805, ZNF81, ZNF813, ZNF816, ZNF816-ZNF321P, ZNF818P, ZNF821, ZNF823, ZNF829, ZNF830, ZNF833P, ZNF836, ZNF837, ZNF839, ZNF84, ZNF84-DT, ZNF841, ZNF843,
ZNF845, ZNF850, ZNF850-DT, ZNF852, ZNF860, ZNF862, ZNF865, ZNF875, ZNF879, ZNF888, ZNF891, ZNF892, ZNF92, ZNFX1, ZNG1B, ZNG1E, ZNHIT1, ZNHIT2, ZNHIT3, ZNHIT6, ZNRD2, ZNRF1, ZNRF2, ZNRF3, ZNRF3-AS1,
ZP3, ZPBP2, ZPR1, ZRANB2, ZRANB2-DT, ZRANB3, ZRSR2, ZSCAN10, ZSCAN12, ZSCAN16, ZSCAN16-AS1, ZSCAN18, ZSCAN20, ZSCAN21, ZSCAN22, ZSCAN25, ZSCAN26, ZSCAN29, ZSCAN30, ZSCAN31, ZSCAN32, ZSCAN5A, ZSCAN5A-AS1, ZSCAN9, ZSWIM1,
ZSWIM2, ZSWIM3, ZSWIM4, ZSWIM5, ZSWIM6, ZSWIM7, ZSWIM8, ZSWIM9, ZW10, ZWILCH, ZWINT, ZXDC, ZYG11A, ZYG11B, ZYX, ZZEF1, ZZZ3

Factor: CRTC2 (CREB regulated transcription coactivator 2)
